Organism: Mus musculus
Source: TFLink, small- and large-scale evidence (part 4 of 4)

Targets, continued:
Sf3b3, Sf3b4, Sf3b6, Sfi1, Sfmbt1, Sfpq, Sfr1, Sfrp2, Sfrp5, Sfswap, Sft2d1, Sft2d2, Sfta2, Sftpa1, Sftpb, Sfxn1, Sfxn2, Sfxn4, Sfxn5, Sgca, Sgcb, Sgf29, Sgk1, Sgk3, Sgms1,
Sgms2, Sgo1, Sgo2, Sgpl1, Sgpp1, Sgsh, Sgsm1, Sgsm2, Sgsm3, Sgta, Sgtb, Sh2b1, Sh2b2, Sh2b3, Sh2d1b1, Sh2d2a, Sh2d3c, Sh2d4a, Sh2d4b, Sh2d5, Sh2d6, Sh3bgrl, Sh3bgrl2, Sh3bgrl3, Sh3bp2,
Sh3bp4, Sh3bp5, Sh3bp5l, Sh3d19, Sh3gl1, Sh3glb1, Sh3glb2, Sh3kbp1, Sh3pxd2a, Sh3rf1, Sh3rf2, Sh3tc1, Sh3tc2, Shank1, Shank2, Shank3, Sharpin, Shb, Shc1, Shc3, Shc4, Shcbp1l, Shd, Shf, Shfl,
Shisa4, Shisa5, Shisa6, Shisa7, Shisal1, Shisal2b, Shkbp1, Shld1, Shld2, Shmt1, Shoc2, Shox2, Shprh, Shroom3, Siae, Siah1a, Siah2, Siah3, Sidt1, Sidt2, Sigirr, Siglecg, Siglech, Sigmar1, Sik1,
Sik2, Sik3, Sike1, Sil1, Sim2, Sin3a, Sinhcaf, Sipa1l1, Sipa1l3, Sir2l1, Siral2, Sirpb1c, Sirt1, Sirt2, Sirt3, Sirt4, Sirt6, Sirt7, Sis, Sit1, Siva1, Six1, Six4, Ska3, Skap1,
Skap2, Ski, Skic2, Skic3, Skic8, Skida1, Skil, Skint10, Skint2, Skint6, Skp1, Sla, Slain1, Slain2, Slamf6, Slamf7, Slamf8, Slamf9, Slbp, Slc10a2, Slc10a3, Slc10a7, Slc11a1, Slc11a2, Slc12a2,
Slc12a4, Slc12a6, Slc12a7, Slc12a8, Slc12a9, Slc13a3, Slc13a4, Slc13a5, Slc14a1, Slc15a2, Slc15a3, Slc15a4, Slc15a5, Slc16a1, Slc16a2, Slc16a3, Slc16a5, Slc16a6, Slc17a3, Slc17a4, Slc17a5, Slc17a8, Slc17a9, Slc18a1, Slc18a2,
Slc19a1, Slc19a2, Slc19a3, Slc1a2, Slc1a3, Slc1a4, Slc1a5, Slc20a1, Slc20a2, Slc22a15, Slc22a17, Slc22a21, Slc22a23, Slc22a4, Slc22a5, Slc23a2, Slc23a4, Slc24a4, Slc25a1, Slc25a10, Slc25a11, Slc25a12, Slc25a13, Slc25a14, Slc25a17,
Slc25a18, Slc25a19, Slc25a21, Slc25a22, Slc25a23, Slc25a25, Slc25a26, Slc25a28, Slc25a29, Slc25a3, Slc25a30, Slc25a32, Slc25a33, Slc25a36, Slc25a38, Slc25a39, Slc25a40, Slc25a42, Slc25a43, Slc25a45, Slc25a46, Slc25a5, Slc25a51, Slc25a53, Slc26a11,
Slc26a2, Slc26a5, Slc26a6, Slc26a7, Slc27a2, Slc27a5, Slc29a1, Slc29a2, Slc2a1, Slc2a10, Slc2a2, Slc2a3, Slc2a4, Slc2a6, Slc2a8, Slc2a9, Slc30a1, Slc30a10, Slc30a2, Slc30a3, Slc30a4, Slc30a5, Slc30a7, Slc30a8, Slc30a9,
Slc31a1, Slc31a2, Slc33a1, Slc33a2, Slc34a1, Slc34a3, Slc35a1, Slc35a2, Slc35a3, Slc35a4, Slc35a5, Slc35b1, Slc35b2, Slc35b3, Slc35b4, Slc35c1, Slc35d1, Slc35d2, Slc35d3, Slc35e1, Slc35e2, Slc35e3, Slc35e4, Slc35f5, Slc35f6,
Slc35g1, Slc35h1, Slc36a1, Slc36a4, Slc37a1, Slc37a2, Slc37a3, Slc38a1, Slc38a10, Slc38a12, Slc38a2, Slc38a3, Slc38a6, Slc38a7, Slc38a8, Slc39a10, Slc39a11, Slc39a13, Slc39a14, Slc39a4, Slc39a6, Slc39a7, Slc39a8, Slc39a9, Slc3a2,
Slc40a1, Slc41a1, Slc41a2, Slc41a3, Slc43a1, Slc43a2, Slc43a3, Slc44a1, Slc44a2, Slc44a3, Slc44a4, Slc45a3, Slc45a4, Slc46a1, Slc47a2, Slc49a4, Slc4a10, Slc4a11, Slc4a1ap, Slc4a2, Slc4a3, Slc4a4, Slc4a5, Slc4a8, Slc50a1,
Slc51a, Slc52a2, Slc52a3, Slc5a10, Slc5a2, Slc5a3, Slc5a4b, Slc5a5, Slc5a6, Slc5a9, Slc60a1, Slc60a2a, Slc61a1, Slc66a1, Slc66a2, Slc66a3, Slc67a2, Slc68a1, Slc68a2, Slc6a12, Slc6a17, Slc6a20b, Slc6a4, Slc6a6, Slc6a8,
Slc6a9, Slc72a1, Slc75a1, Slc7a1, Slc7a2, Slc7a3, Slc7a5, Slc7a6, Slc7a6os, Slc7a7, Slc8a2, Slc8a3, Slc8b1, Slc9a1, Slc9a2, Slc9a3, Slc9a4, Slc9a7, Slc9a8, Slc9a9, Slc9b1, Slc9b2, Slc9d1, Slco1a7, Slco1b2,
Slco2b1, Slco3a1, Slco4a1, Slco4c1, Slco5a1, Slco6d1, Slf1, Slf2, Slfn1, Slfn14, Slfn2, Slfn3, Slfn8, Slfn9, Slirp, Slit1, Slit2, Slitrk6, Slk, Slmap, Slpi, Slx1b, Slx4, Slx4ip, Slx9,
Smad2, Smad3, Smad4, Smad5, Smad6, Smad7, Smagp, Smap1, Smap2, Smarca4, Smarcad1, Smarcal1, Smarcb1, Smarcc1, Smarcc2, Smarcd1, Smarcd2, Smarcd3, Smarce1, Smbd1, Smc1a, Smc2, Smc3, Smc4, Smc5,
Smc6, Smchd1, Smcr8, Smdt1, Smg1, Smg5, Smg6, Smg8, Smg9, Smim10l1, Smim11, Smim14, Smim15, Smim17, Smim19, Smim20, Smim24, Smim3, Smim30, Smim33, Smim35, Smim45, Smim5, Smim7, Smim8,
Smndc1, Smok3c, Smpd2, Smpd3, Smpd4, Smpd5, Smpdl3a, Sms, Smu1, Smurf1, Smurf2, Smyd1, Smyd2, Smyd3, Smyd4, Smyd5, Snai1, Snai3, Snap23, Snap29, Snap47, Snap91, Snapc1, Snapc3, Snapc4,
Snapc5, Snapin, Snca, Sncaip, Sncg, Snd1, Sned1, Snf8, Snn, Snorc, Snrnp200, Snrnp25, Snrnp35, Snrnp40, Snrnp48, Snrpa, Snrpa1, Snrpb, Snrpd1, Snrpd2, Snrpd3, Snrpe, Snrpf, Sntg1, Snu13,
Snupn, Snw1, Snx1, Snx10, Snx11, Snx12, Snx13, Snx14, Snx16, Snx17, Snx18, Snx19, Snx2, Snx21, Snx24, Snx25, Snx27, Snx29, Snx3, Snx30, Snx32, Snx33, Snx5, Snx6, Snx8,
Soat1, Soat2, Socs1, Socs2, Socs3, Socs4, Socs5, Socs6, Socs7, Sod1, Sod2, Sohlh1, Son, Sorbs1, Sorbs3, Sorl1, Sos1, Sos2, Sostdc1, Sowahc, Sox12, Sox13, Sox17, Sox4, Sox5,
Sox6, Sox8, Sox9, Sp1, Sp100, Sp2, Sp3, Sp4, Sp5, Sp6, Sp9, Spa17, Spaca6, Spaca7, Spaca7b, Spaca9, Spag11, Spag16, Spag4, Spag5, Spag6, Spag9, Sparc, Spart, Spast,
Spata1, Spata13, Spata16, Spata17, Spata18, Spata2, Spata20, Spata2l, Spata31e2, Spata33, Spata4, Spata6, Spata6l, Spats2, Spc24, Spcs2, Spcs3, Spdl1, Spdya, Spdye4b, Specc1, Specc1l, Speer1d, Speer1f, Spef1l,
Spef2, Speg, Spg11, Spg21, Spg7, Sphk1, Sphk2, Spi1, Spice1, Spin1, Spindoc, Spink2, Spink4, Spint1, Spint4, Spire1, Spire2, Spmap2, Spmip2, Spmip6, Spmip7, Spmip8, Spn, Spns1, Spns2,
Spns3, Spo11, Spon1, Spop, Spopl, Spout1, Sppl2b, Sppl3, Spred1, Spred2, Spred3, Spring1, Sprr2j-ps, Sprr4, Sprr5, Sprtn, Spry1, Spry2, Spry4, Spryd3, Spryd7, Spsb1, Spsb3, Spsb4, Sptan1,
Sptb, Sptbn1, Sptbn4, Sptlc1, Sptlc2, Sptlc3, Sptssa, Spty2d1, Spx, Sqle, Sqor, Sqstm1, Sra1, Src, Srcap, Srcin1, Srd5a1, Srd5a3, Srebf1, Srebf2, Srek1ip1, Srf, Srfbp1, Srgap2, Srgap3,
Srgn, Sri, Srl, Srm, Srms, Srp14, Srp19, Srp68, Srp72, Srp9, Srpk1, Srpk2, Srpk3, Srpra, Srprb, Srr, Srrd, Srrm2, Srrm3, Srrm4, Srrt, Srsf1, Srsf10, Srsf11, Srsf2,
Srsf3, Srsf4, Srsf5, Srsf6, Srsf9, Srxn1, Ss18, Ss18l1, Ss18l2, Ssb, Ssbp1, Ssbp2, Ssbp3, Ssbp4, Ssc4d, Ssc5d, Ssh1, Ssh3, Ssmem1, Ssna1, Ssr1, Ssr3, Ssr4, Ssrp1, Sstr1,
Sstr2, Sstr3, Ssu2, Ssu72, Ssxb14, St13, St18, St3gal2, St3gal3, St3gal4, St3gal5, St3gal6, St6gal1, St6galnac2, St6galnac3, St6galnac4, St6galnac6, St7, St7l, St8sia4, St8sia5, St8sia6, Stab1, Stab2, Stac,
Stac3, Stag1, Stag2, Stag3, Stam, Stam2, Stambpl1, Stap1, Stard10, Stard13, Stard3, Stard3nl, Stard4, Stard5, Stard6, Stard7, Stard9, Stat3, Stat5a, Stat5b, Stat6, Stau1, Stau2, Stc2, Steap2,
Steap3, Stfa2l1, Stil, Stim1, Stim2, Stimate, Stip1, Stk10, Stk11ip, Stk16, Stk17b, Stk24, Stk25, Stk32c, Stk33, Stk38, Stk38l, Stk39, Stk4, Stk40, Stkld1, Stmn1, Stmn4, Stn1, Stoml1,
Stoml2, Ston1, Ston2, Stox1, Stpg1, Stpg2, Stpg4, Stra6, Strada, Stradb, Strap, Strbp, Strc, Strip1, Strn4, Stt3a, Stt3b, Stub1, Stx11, Stx12, Stx16, Stx18, Stx1a, Stx2, Stx3,
Stx4a, Stx5a, Stx6, Stx7, Stx8, Stxbp1, Stxbp2, Stxbp4, Stxbp5, Stxbp6, Styk1, Styx, Styxl1, Sub1, Sucla2, Suclg2, Suco, Suds3, Sugct, Sugp1, Sugp2, Sugt1, Sulf2, Sult1a1, Sult1d1,
Sult2b1, Sult4a1, Sumf1, Sumf2, Sumo1, Sumo2, Sumo3, Sun1, Sun2, Suox, Supt16, Supt3, Supt4a, Supt5, Supt6, Supt7l, Supv3l1, Surf1, Surf2, Surf4, Surf6, Susd1, Susd3, Susd4, Susd6,
Suv39h1, Suv39h2, Suz12, Sv2a, Sv2c, Sval2, Svbp, Svil, Svopl, Swap70, Swi5, Swsap1, Syap1, Syce1l, Syce2, Sycp2, Sycp3, Syde2, Syf2, Sympk, Syn1, Syn2, Syn3, Syncrip, Syndig1,
Syne2, Syne3, Syne4, Syngap1, Syngr1, Syngr2, Syngr4, Synj1, Synj2, Synpo, Synpo2, Synrg, Sypl1, Sypl2, Sys1, Syt11, Syt12, Syt13, Syt14, Syt2, Syt3, Syt4, Syt5, Syt8, Sytl1,
Syvn1, Szrd1, Szt2, Tab1, Tab2, Tac1, Tacc1, Tacc3, Taco1, Tada1, Tada2a, Tada2b, Tada3, Taf10, Taf11, Taf12, Taf13, Taf15, Taf1a, Taf1c, Taf3, Taf4, Taf4b, Taf5, Taf5l,
Taf6l, Taf8, Taf9, Tagap, Tagln2, Tagln3, Tal1, Taldo1, Tamalin, Tamm41, Tanc1, Tanc2, Taok1, Taok2, Taok3, Tap1, Tap2, Tapbp, Tapbpl, Tapt1, Tarbp1, Tarbp2, Tardbp, Tars1, Tars2,
Tars3, Tas1r1, Tas1r2, Tas2r120, Tas2r137, Tas2r138, Tasl2, Tasor, Tasor2, Tasp1, Tatdn1, Tatdn2, Tatdn3, Tax1bp1, Tax1bp3, Tbata, Tbc1d1, Tbc1d10a, Tbc1d10b, Tbc1d10c, Tbc1d12, Tbc1d13, Tbc1d14, Tbc1d15, Tbc1d16,
Tbc1d17, Tbc1d19, Tbc1d2, Tbc1d20, Tbc1d22a, Tbc1d22b, Tbc1d23, Tbc1d24, Tbc1d25, Tbc1d31, Tbc1d32, Tbc1d4, Tbc1d5, Tbc1d7, Tbc1d8, Tbc1d9, Tbc1d9b, Tbca, Tbcc, Tbccd1, Tbcd, Tbce, Tbcel, Tbck, Tbk1,
Tbkbp1, Tbl1x, Tbl1xr1, Tbl2, Tbl3, Tbp, Tbpl1, Tbrg1, Tbrg4, Tbx21, Tbx3, Tbx4, Tbx5, Tc2n, Tcaf3, Tcaim, Tcam1, Tcap, Tcea1, Tcea2, Tceal1, Tceal3, Tceal7, Tceal8, Tceal9,
Tceanc2, Tcerg1, Tcf12, Tcf15, Tcf19, Tcf25, Tcf3, Tcf4, Tcf7, Tcf7l2, Tchp, Tcim, Tcirg1, Tcn2, Tcof1, Tcp1, Tcp10a, Tcp11, Tcp11l1, Tcp11l2, Tcstv2c, Tcta, Tcte2, Tdg, Tdo2,
Tdp1, Tdp2, Tdpoz1, Tdrd1, Tdrd3, Tdrd5, Tdrd7, Tdrd9, Tdrkh, Tdrp, Tead2, Tead3, Tec, Tecpr1, Tecpr2, Tecr, Tedc2, Teddm2, Tef, Tefm, Tektl1, Telo2, Ten1, Tenm3, Tenm4,
Tent2, Tent4a, Tent4b, Tent5a, Tent5b, Tent5c, Tent5d, Tepsin, Terb2, Terf2, Tes, Tesc, Tesk1, Tesk2, Tesmin, Tet2, Tet3, Tex10, Tex14, Tex15, Tex2, Tex22, Tex26, Tex261, Tex264,
Tex30, Tex36, Tex50, Tex52, Tex54, Tex9, Tfam, Tfap2c, Tfap2e, Tfap4, Tfb2m, Tfdp1, Tfe3, Tfeb, Tff1, Tfg, Tfip11, Tfpi, Tfpt, Tfr2, Tfrc, Tg, Tgds, Tgfb1, Tgfb1i1,
Tgfb2, Tgfb3, Tgfbr1, Tgfbr2, Tgfbr3, Tgfbr3l, Tgfbrap1, Tgif1, Tgif2, Tgm1, Tgm2, Tgm3, Tgtp1, Tgtp2, Tha1, Thada, Thap1, Thap2, Thap3, Thap4, Thap7, Thbd, Thbs1, Thbs3, Thbs4,
Them6, Thg1l, Thnsl1, Thnsl2, Thoc1, Thoc2l, Thoc6, Thop1, Thpo, Thra, Thrap3, Thrb, Thsd1, Thsd7a, Thtpa, Thumpd1, Thumpd2, Thumpd3, Thyn1, Tia1, Tial1, Tiam1, Tiam2, Ticam1, Ticrr,
Tifa, Tigar, Tigd2, Tigd5, Tigit, Timcc, Timd2, Timd4, Timeless, Timm10, Timm10b, Timm13, Timm17a, Timm21, Timm22, Timm23, Timm44, Timm50, Timm8b, Timm9, Timmdc1, Timp2, Timp3, Tinagl1, Tiparp,
Tipin, Tiprl, Tjp1, Tjp2, Tjp3, Tk1, Tk2, Tkt, Tlcd1, Tlcd3a, Tlcd4, Tle1, Tle2, Tle3, Tle4, Tle5, Tle6, Tlk1, Tlk2, Tln1, Tlnrd1, Tlr2, Tlr4, Tlr5, Tlr7,
Tlr9, Tm2d1, Tm2d2, Tm2d3, Tm4sf5, Tm6sf2, Tm7sf2, Tm9sf1, Tm9sf2, Tm9sf3, Tm9sf4, Tma16, Tma7, Tmbim1, Tmbim4, Tmbim6, Tmbim7, Tmc4, Tmc5, Tmc6, Tmc8, Tmcc1, Tmcc2, Tmcc3, Tmco1,
Tmco4, Tmco6, Tmed1, Tmed10, Tmed2, Tmed3, Tmed4, Tmed5, Tmed7, Tmed8, Tmed9, Tmeff1, Tmeff2, Tmem100, Tmem101, Tmem106a, Tmem106b, Tmem106c, Tmem107, Tmem108, Tmem109, Tmem11, Tmem116, Tmem120a, Tmem120b,
Tmem121b, Tmem123, Tmem125, Tmem126a, Tmem126b, Tmem127, Tmem128, Tmem129, Tmem131, Tmem131l, Tmem132a, Tmem132d, Tmem135, Tmem140, Tmem143, Tmem144, Tmem147, Tmem150a, Tmem150c, Tmem151a, Tmem154, Tmem156, Tmem161a, Tmem161b, Tmem164,
Tmem165, Tmem167, Tmem167b, Tmem168, Tmem170, Tmem170b, Tmem171, Tmem175, Tmem176b, Tmem178, Tmem178b, Tmem179, Tmem179b, Tmem181a, Tmem183a, Tmem184b, Tmem184c, Tmem185a, Tmem186, Tmem19, Tmem190, Tmem191, Tmem198, Tmem198b, Tmem201,
Tmem202, Tmem203, Tmem205, Tmem208, Tmem209, Tmem212, Tmem214, Tmem216, Tmem217, Tmem219, Tmem220, Tmem222, Tmem223, Tmem229b, Tmem230, Tmem233, Tmem234, Tmem235, Tmem237, Tmem238, Tmem238l, Tmem240, Tmem242, Tmem247, Tmem248,
Tmem25, Tmem256, Tmem258, Tmem259, Tmem26, Tmem260, Tmem266, Tmem267, Tmem268, Tmem270, Tmem33, Tmem35b, Tmem38a, Tmem38b, Tmem39a, Tmem39b, Tmem41a, Tmem41b, Tmem42, Tmem43, Tmem45a, Tmem45b, Tmem50a, Tmem50b, Tmem51,
Tmem52, Tmem52b, Tmem53, Tmem54, Tmem60, Tmem63a, Tmem63b, Tmem63c, Tmem64, Tmem65, Tmem69, Tmem71, Tmem79, Tmem80, Tmem82, Tmem86a, Tmem86b, Tmem87a, Tmem87b, Tmem89, Tmem8b, Tmem94, Tmem97, Tmem98, Tmem9b,
Tmf1, Tmie, Tmigd3, Tmod1, Tmod3, Tmppe, Tmprss4, Tmprss5, Tmprss6, Tmsb10, Tmsb15b1, Tmsb15l, Tmsb4x, Tmt1a, Tmt1a3, Tmtc2, Tmtc4, Tmub1, Tmub2, Tmx1, Tmx2, Tmx3, Tnc, Tnfaip1, Tnfaip3,
Tnfaip6, Tnfaip8, Tnfaip8l1, Tnfaip8l3, Tnfrsf11b, Tnfrsf13b, Tnfrsf13c, Tnfrsf14, Tnfrsf18, Tnfrsf1a, Tnfrsf1b, Tnfrsf22, Tnfrsf25, Tnfrsf26, Tnfrsf8, Tnfrsf9, Tnfsf11, Tnfsf12, Tnfsf13b, Tnfsf14, Tnfsf4, Tnfsf8, Tnfsf9, Tnfsfm13, Tnik,
Tnip1, Tnip2, Tnip3, Tnk1, Tnk2, Tnks2, Tnni1, Tnni2, Tnni3, Tnnt1, Tnp2, Tnpo1, Tnpo2, Tnpo3, Tnrc6b, Tnrc6c, Tns1, Tns3, Tns4, Tob1, Tob2, Toe1, Togaram1, Togaram2, Tom1,
Tom1l1, Tom1l2, Tomm20, Tomm22, Tomm34, Tomm40, Tomm40l, Tomm5, Tomm6, Tomm7, Tomm70a, Top1, Top1mt, Top2a, Top2b, Top3a, Top3b, Topbp1, Tor1aip2, Tor1b, Tor2a, Tor3a, Tox, Tox2, Tox3,
Tox4, Tpbg, Tpcn2, Tpd52, Tpd52l1, Tpd52l2, Tpgs1, Tpgs2, Tph1, Tph2, Tpi1, Tpk1, Tpm1, Tpm2, Tpm3, Tpmt, Tpp1, Tpp2, Tppp3, Tpr, Tpra1, Tprg1l, Tprkb, Tpst1, Tpst2,
Tpt1, Tpx2, Tra2a, Tra2b, Trabd, Traf1, Traf2, Traf3, Traf3ip3, Traf4, Traf5, Traf6, Traf7, Trafd1, Traip, Traj13, Traj15, Traj2, Traj23, Traj24, Traj35, Traj39, Traj5, Traj56, Traj7,
Traj9, Trak2, Tram1, Trank1, Trap1, Trappc1, Trappc10, Trappc11, Trappc12, Trappc13, Trappc14, Trappc2b, Trappc2l, Trappc3, Trappc5, Trappc6a, Trappc8, Trappc9, Trarg1, Trav15-1-dv6-1, Trav3-1, Trav4-4-dv10, Trav5-1, Trav6d-5, Trav7-1,
Trbc1, Trbj1-1, Trbj1-2, Trbj1-3, Trbj1-4, Trbj1-5, Trbj1-6, Trbj1-7, Trbj2-5, Trbj2-7, Trbv1, Trbv12-2, Trbv21, Trbv31, Trdn, Trem1, Treml2, Trf, Trgv4, Triap1, Trib1, Trib2, Trib3, Trim11, Trim12c,
Trim13, Trim14, Trim17, Trim2, Trim23, Trim24, Trim25, Trim26, Trim27, Trim28, Trim3, Trim32, Trim37, Trim39, Trim41, Trim44, Trim45, Trim46, Trim47, Trim50, Trim56, Trim59, Trim60, Trim62, Trim63,
Trim66, Trim68, Trim69, Trim7, Trim80, Trim9, Trio, Triobp, Trip11, Trip12, Trip13, Trip4, Trit1, Trmo, Trmt1, Trmt10a, Trmt10c, Trmt112, Trmt13, Trmt2a, Trmt2b, Trmt44, Trmt5, Trmt6, Trmt61a,
Trmu, Trnau1ap, Trnp1, Trnt1, Troap, Trp53, Trp53bp1, Trp53bp2, Trp53i11, Trp53i13, Trp53inp1, Trp53inp2, Trp53rka, Trp53rkb, Trp73, Trpc1, Trpc4ap, Trpd52l3, Trpm1, Trpm2, Trpm4, Trpm5, Trpm7, Trpm8, Trpv1,
Trpv3, Trpv4, Trrap, Trub1, Tsacc, Tsc1, Tsc22d1, Tsc22d2, Tsc22d3, Tsc22d4, Tsen2, Tsen34, Tsen54, Tsfm, Tsg101, Tsga10, Tsga10ip, Tsku, Tsn, Tsnax, Tsnaxip1, Tspan12, Tspan13, Tspan14, Tspan17,
Tspan18, Tspan2, Tspan31, Tspan4, Tspan5, Tspan6, Tspan9, Tspo2, Tspoap1, Tspyl1, Tspyl2, Tspyl3, Tsr1, Tsr2, Tsr3, Tssc4, Tssk3, Tssk4, Tssk6, Tst, Tstd2, Ttbk2, Ttc1, Ttc12, Ttc13,
Ttc14, Ttc16, Ttc17, Ttc19, Ttc21a, Ttc21b, Ttc23, Ttc24, Ttc28, Ttc3, Ttc32, Ttc33, Ttc34, Ttc38, Ttc39a, Ttc39b, Ttc39d, Ttc4, Ttc41, Ttc7, Ttc8, Ttc9b, Ttc9c, Ttf1, Ttf2,
Tti1, Tti2, Ttk, Ttl, Ttll1, Ttll11, Ttll12, Ttll4, Ttll5, Ttll9, Ttn, Ttpa, Ttpal, Ttyh1, Ttyh2, Tuba1a, Tuba1b, Tuba1c, Tuba4a, Tubb2a, Tubb3, Tubb5, Tubb6, Tubd1, Tubg1,
Tubg2, Tubgcp2, Tubgcp4, Tubgcp6, Tufm, Tuft1, Tulp1, Tulp2, Tulp3, Tulp4, Tusc1, Tusc2, Tut1, Tut4, Tvp23b, Twf1, Twf2, Twnk, Txk, Txlna, Txlnb, Txlng, Txn2, Txndc11, Txndc12,
Txndc15, Txndc16, Txndc5, Txndc9, Txnip, Txnl1, Txnl4a, Txnl4b, Txnrd1, Txnrd2, Txnrd3, Tyms, Tyro3, Tyrobp, Tysnd1, Tyw1, Tyw2, Tyw3, Tyw5, Tzmp1, U2af1, U2af1l4, U2af2, U2surp, Uap1,
Uap1l1, Uba1, Uba2, Uba5, Uba52, Uba6, Uba7, Ubac1, Ubac2, Ubald1, Ubald2, Ubap1, Ubap2, Ubap2l, Ubash3a, Ubash3b, Ubb, Ubc, Ube2a, Ube2b, Ube2c, Ube2d1, Ube2d2a, Ube2d3, Ube2e1,
Ube2e2, Ube2e3, Ube2f, Ube2g1, Ube2g2, Ube2h, Ube2i, Ube2j2, Ube2k, Ube2l3, Ube2l6, Ube2m, Ube2n, Ube2q1, Ube2q2, Ube2r2, Ube2s, Ube2t, Ube2v1, Ube2w, Ube2z, Ube3a, Ube3c, Ube3d, Ube4a,
Ube4b, Ubfd1, Ubiad1, Ubl3, Ubl4a, Ubl5, Ubl7, Ublcp1, Ubn1, Ubn2, Ubox5, Ubp1, Ubqln1, Ubqln4, Ubr1, Ubr2, Ubr3, Ubr4, Ubr5, Ubr7, Ubtd1, Ubtd2, Ubxn1, Ubxn11, Ubxn2b,
Ubxn4, Ubxn6, Ubxn7, Ubxn8, Uchl1, Uchl4, Uchl5, Uck1, Uck2, Uckl1, Ucp2, Uevld, Ufd1, Ufl1, Ufsp1, Ufsp2, Ugcg, Ugdh, Uggt1, Uggt2, Ugp2, Ugt1a1, Ugt1a6a, Ugt1a6b, Ugt2a2,
Ugt3a1, Uhmk1, Uhrf1, Uhrf2, Ulbp1, Ulk1, Ulk2, Ulk4, Umad1, Umod, Umps, Unc119b, Unc13a, Unc13d, Unc45a, Unc45b, Unc50, Unc5cl, Unc5d, Unc79, Unc80, Unc93b1, Uncx, Ung, Unk,
Unkl, Uox, Upb1, Upf1, Upf2, Upf3a, Upf3b, Upk1a, Upk1b, Upk3bl, Upp1, Upp2, Uprt, Uqcc1, Uqcc2, Uqcc3, Uqcc4, Uqcc5, Uqcc6, Uqcr10, Uqcrb, Uqcrc1, Uqcrc2, Uqcrh, Uqcrq,
Urb1, Urb2, Urgcp, Uri1, Urm1, Urod, Uros, Usb1, Use1, Usf1, Usf2, Usf3, Ush1g, Uso1, Usp1, Usp10, Usp12, Usp13, Usp14, Usp15, Usp16, Usp18, Usp19, Usp2, Usp20,
Usp21, Usp22, Usp24, Usp25, Usp27x, Usp28, Usp29, Usp3, Usp31, Usp32, Usp33, Usp34, Usp36, Usp37, Usp38, Usp39, Usp4, Usp40, Usp42, Usp43, Usp45, Usp47, Usp48, Usp49, Usp5,
Usp53, Usp6nl, Usp8, Usp9x, Uspl1, Ust, Utp14a, Utp14b, Utp15, Utp18, Utp20, Utp23, Utp25, Utp3, Utp4, Utp6, Utrn, Uty, Uvrag, Uxt, Vac14, Vamp1, Vamp2, Vamp3, Vamp4,
Vamp8, Vangl1, Vangl2, Vapa, Vapb, Vars1, Vars2, Vash2, Vasn, Vasp, Vav1, Vav2, Vax1, Vax2, Vcam1, Vcf1, Vcf2, Vcl, Vcpip1, Vcpkmt, Vdac1, Vdac2, Vdac3, Vegfa, Vegfb,
Vegfc, Vegfd, Vezf1, Vezt, Vgf, Vgll4, Vhl, Vill, Vim, Vipas39, Vipr1, Virma, Vkorc1, Vkorc1l1, Vldlr, Vma12, Vma21, Vmac, Vmn1r11, Vmn1r15, Vmn1r235, Vmn1r31, Vmn1r35, Vmn1r4, Vmn1r68,
Vmn1r69, Vmn1r83, Vmn1r84, Vmn2r102, Vmn2r24, Vmn2r27, Vmn2r3, Vmn2r89, Vmp1, Vopp1, Vpreb1a, Vpreb3, Vps11, Vps13a, Vps13b, Vps13c, Vps13d, Vps16, Vps18, Vps26a, Vps26c, Vps28, Vps29, Vps33a, Vps33b,
Vps35, Vps35l, Vps36, Vps37a, Vps37b, Vps37c, Vps37d, Vps39, Vps41, Vps45, Vps4a, Vps4b, Vps50, Vps51, Vps52, Vps53, Vps54, Vps72, Vps8, Vps9d1, Vrk1, Vrk3, Vsig10, Vsir, Vstm2l,
Vstm5, Vta1, Vtcn1, Vti1a, Vti1b, Vwa1, Vwa2, Vwa3a, Vwa3b, Vwa5a, Vwa8, Vwf, Wac, Wapl, Wars1, Wars2, Wasf1, Wasf2, Washc1, Washc2, Washc4, Washc5, Wasl, Wbp1, Wbp11,
Wbp1l, Wbp2, Wbp4, Wdcp, Wdfy1, Wdfy2, Wdhd1, Wdpcp, Wdr1, Wdr11, Wdr13, Wdr17, Wdr18, Wdr19, Wdr24, Wdr25, Wdr26, Wdr3, Wdr31, Wdr35, Wdr36, Wdr38, Wdr4, Wdr41, Wdr44,
Wdr45b, Wdr47, Wdr5, Wdr53, Wdr55, Wdr59, Wdr5b, Wdr6, Wdr62, Wdr70, Wdr77, Wdr81, Wdr82, Wdr83, Wdr83os, Wdr86, Wdr89, Wdr90, Wdr91, Wdr93, Wdr95, Wdsub1, Wdtc1, Wee1, Wee2,
Wfdc11, Wfdc21, Wfdc3, Wfdc5, Wfs1, Whamm, Whrn, Wipf1, Wipf2, Wipf3, Wipi2, Wiz, Wnk1, Wnk4, Wnt10a, Wnt10b, Wnt11, Wnt2b, Wnt5a, Wnt5b, Wnt6, Wnt7b, Wnt9b, Wrap53, Wrap73,
Wrn, Wrnip1, Wsb1, Wscd1, Wscd2, Wtap, Wwox, Wwp1, Wwp2, Xab2, Xaf1, Xbp1, Xcl1, Xirp1, Xk, Xkr5, Xkr6, Xkr8, Xkr9, Xndc1, Xntrpc, Xpa, Xpc, Xpnpep1, Xpnpep3,
Xpo1, Xpo4, Xpo5, Xpo6, Xpo7, Xpot, Xpr1, Xrcc1, Xrcc2, Xrcc3, Xrcc4, Xrcc5, Xrcc6, Xrn1, Xrn2, Xrra1, Xtbd1, Xxylt1, Xylb, Xylt2, Yae1d1, Yaf2, Yap1, Yars1, Ybx1,
Ydjc, Yes1, Yif1b, Yipf1, Yipf2, Yipf3, Yipf4, Yipf5, Yipf7, Yjefn3, Yju2, Yju2b, Ykt6, Ylpm1, Yme1l1, Yod1, Ypel1, Ypel2, Ypel3, Ypel4, Ypel5, Yrdc, Ythdc1, Ythdf1, Ythdf2,
Ythdf3, Ywhab, Ywhae, Ywhag, Ywhah, Ywhaq, Ywhaz, Yy1, Yy2, Zan, Zap70, Zbed3, Zbed4, Zbed6, Zbp1, Zbtb1, Zbtb10, Zbtb11, Zbtb12, Zbtb14, Zbtb17, Zbtb18, Zbtb2, Zbtb20, Zbtb21,
Zbtb22, Zbtb24, Zbtb25, Zbtb3, Zbtb32, Zbtb34, Zbtb35, Zbtb37, Zbtb38, Zbtb39, Zbtb4, Zbtb40, Zbtb41, Zbtb42, Zbtb43, Zbtb44, Zbtb45, Zbtb46, Zbtb47, Zbtb48, Zbtb49, Zbtb5, Zbtb6, Zbtb7a, Zbtb7b,
Zbtb8os, Zbtb9, Zc2hc1c, Zc3h10, Zc3h11a, Zc3h11d, Zc3h12a, Zc3h12c, Zc3h12d, Zc3h13, Zc3h14, Zc3h15, Zc3h18, Zc3h3, Zc3h4, Zc3h6, Zc3h7a, Zc3h8, Zc3hav1, Zc3hc1, Zcchc14, Zcchc2, Zcchc24, Zcchc7, Zcchc8,
Zcchc9, Zcrb1, Zcwpw1, Zdhhc1, Zdhhc11, Zdhhc13, Zdhhc14, Zdhhc16, Zdhhc17, Zdhhc18, Zdhhc19, Zdhhc2, Zdhhc21, Zdhhc23, Zdhhc24, Zdhhc3, Zdhhc5, Zdhhc6, Zdhhc7, Zdhhc9, Zeb1, Zeb2, Zer1, Zfand1, Zfand2a,
Zfand2b, Zfand3, Zfand4, Zfand5, Zfas1, Zfat, Zfc3h1, Zfp1003, Zfp1008, Zfp101, Zfp106, Zfp108, Zfp110, Zfp114, Zfp119a, Zfp12, Zfp14, Zfp142, Zfp143, Zfp148, Zfp157, Zfp169, Zfp180, Zfp184, Zfp189,
Zfp2, Zfp202, Zfp207, Zfp213, Zfp217, Zfp219, Zfp236, Zfp24, Zfp248, Zfp251, Zfp260, Zfp263, Zfp266, Zfp268, Zfp27, Zfp273, Zfp275, Zfp276, Zfp277, Zfp28, Zfp280b, Zfp280c, Zfp280d, Zfp281, Zfp282,
Zfp286, Zfp287, Zfp292, Zfp296, Zfp3, Zfp316, Zfp318, Zfp322a, Zfp324, Zfp335, Zfp341, Zfp346, Zfp35, Zfp354a, Zfp354b, Zfp36, Zfp365, Zfp366, Zfp367, Zfp36l1, Zfp36l2, Zfp384, Zfp385a, Zfp385b, Zfp386,
Zfp395, Zfp397, Zfp398, Zfp407, Zfp408, Zfp41, Zfp414, Zfp420, Zfp423, Zfp426, Zfp428, Zfp438, Zfp444, Zfp446, Zfp459, Zfp46, Zfp472, Zfp473, Zfp488, Zfp493, Zfp507, Zfp51, Zfp511, Zfp512, Zfp512b,
Zfp513, Zfp516, Zfp518a, Zfp518b, Zfp52, Zfp523, Zfp524, Zfp526, Zfp532, Zfp536, Zfp54, Zfp553, Zfp566, Zfp568, Zfp574, Zfp575, Zfp579, Zfp580, Zfp583, Zfp592, Zfp593, Zfp595, Zfp597, Zfp598, Zfp60,
Zfp605, Zfp606, Zfp607b, Zfp608, Zfp609, Zfp61, Zfp612, Zfp619, Zfp62, Zfp623, Zfp637, Zfp639, Zfp64, Zfp644, Zfp646, Zfp65, Zfp652, Zfp655, Zfp661, Zfp664, Zfp667, Zfp668, Zfp672, Zfp68, Zfp687,
Zfp688, Zfp689, Zfp69, Zfp691, Zfp692, Zfp696, Zfp7, Zfp703, Zfp706, Zfp707, Zfp708, Zfp709, Zfp710, Zfp715, Zfp719, Zfp729b, Zfp738, Zfp740, Zfp746, Zfp747, Zfp747l1, Zfp748, Zfp750, Zfp758, Zfp760,
Zfp764, Zfp764l1, Zfp771, Zfp773, Zfp777, Zfp786, Zfp787, Zfp788, Zfp800, Zfp811, Zfp819, Zfp82, Zfp821, Zfp827, Zfp830, Zfp839, Zfp84, Zfp846, Zfp85, Zfp850, Zfp865, Zfp866, Zfp868, Zfp871, Zfp874a,
Zfp874b, Zfp882, Zfp90, Zfp91, Zfp93, Zfp930, Zfp932, Zfp933, Zfp938, Zfp94, Zfp940, Zfp942, Zfp943, Zfp944, Zfp945, Zfp946, Zfp947, Zfp948, Zfp949, Zfp952, Zfp959, Zfp961, Zfp971, Zfp974, Zfp981,
Zfp982, Zfp984, Zfpm1, Zfr, Zfr2, Zfx, Zfyve1, Zfyve19, Zfyve21, Zfyve26, Zfyve27, Zfyve28, Zfyve9, Zglp1, Zgpat, Zgrf1, Zhx2, Zhx3, Zic1, Zic4, Zkscan14, Zkscan17, Zkscan3, Zkscan5, Zkscan8,
Zmat3, Zmat5, Zmiz1, Zmiz2, Zmym1, Zmym3, Zmym4, Zmym6, Zmynd11, Zmynd12, Zmynd19, Zmynd8, Znfx1, Zng1, Znhit1, Znhit2, Znhit6, Znrf1, Znrf2, Znrf3, Zp3, Zpbp2, Zpld1, Zpr1, Zranb1,
Zrsr2, Zrsr2-ps1, Zscan12, Zscan2, Zscan20, Zscan22, Zscan25, Zscan26, Zscan29, Zscan5b, Zswim3, Zswim4, Zswim5, Zswim6, Zswim7, Zswim8, Zswim9, Zup1, Zw10, Zwilch, Zwint, Zxdc, Zyg11a, Zyg11b, Zyx,
Zzef1, Zzz3

Transcription factor: Bhlhe40 (basic helix-loop-helix family, member e40)
